GO term: regulation of cytokine-mediated signaling pathway
Species: Canis lupus familiaris
Database: Gene Ontology annotations
Description: Any process that modulates the frequency, rate or extent of the cytokine mediated signaling pathway.
Identifier: GO:0001959
Synonyms: regulation of cytokine and chemokine mediated signaling pathway; regulation of cytokine mediated signaling pathway; regulation of cytokine mediated signalling pathway
Parent terms: is a regulation of signal transduction; is a regulation of response to cytokine stimulus
Regulates: regulates cytokine-mediated signaling pathway
Child terms with annotated genes: negative regulation of cytokine-mediated signaling pathway (36); positive regulation of cytokine-mediated signaling pathway (28); regulation of tumor necrosis factor-mediated signaling pathway (27); regulation of type II interferon-mediated signaling pathway (6); regulation of type I interferon-mediated signaling pathway (21); regulation of chemokine-mediated signaling pathway (4); regulation of interleukin-6-mediated signaling pathway (2); regulation of Kit signaling pathway (1); regulation of interleukin-4-mediated signaling pathway (2); regulation of macrophage colony-stimulating factor signaling pathway (1); regulation of interleukin-17-mediated signaling pathway (1); regulation of interleukin-18-mediated signaling pathway (2); regulation of interleukin-1-mediated signaling pathway (4)
Aspect: biological process
Evidence codes: IEA electronic annotation

Genes annotated directly (2):
- IRAK1 (interleukin 1 receptor associated kinase 1): involved in, IEA
- IRAK2 (interleukin 1 receptor associated kinase 2): involved in, IEA

Further genes annotated to more specific terms (71):
A0A8I3N543 ACKR5 ADAM10 ANXA4 APOA1 BIRC7 CACTIN CARD8 CCDC3 CD74 CDC37 CNOT7 CSF1 CYLD DCST1 F2RL1 FADD GAS6 GFI1 GPS2 HSF4 IKBKE IL1RN IL36RN ISG15
MAVS METTL3 MMP8 NLRC5 NLRP6 NR1H4 OAS1 OAS3 OTOP1 OTUD4 OTULIN PADI2 PALM3 PARP14 PARP9 PRKN PTPRC PYCARD RIPK1 SAMHD1 SH2B3 SLIT3 SORL1 SPATA2 SPHK1
STAT2 SYK TAX1BP1 TICAM2 TMC8 TRAF2 TRAIP TRIM27 TRIM32 TRIM41 TRIM44 TRIM56 TRIM6 TSLP TTLL12 TXK UBE2K USP25 VRK2 WNT5A ZBP1
